Organism: Rattus norvegicus
Source: Gene Ontology annotations
Aspect: biological process
Evidence codes: IBA biological aspect of ancestor; IEA electronic annotation; ISO sequence orthology; ISS sequence or structural similarity

Genes annotated directly (9):
- Banf1 (barrier to autointegration nuclear assembly factor 1): involved in, ISS; IEA; ISO
- Gpatch3 (G patch domain containing 3): involved in, IEA; IBA; ISO
- Ilrun (inflammation and lipid regulator with UBA-like and NBR1-like domains): involved in, IBA; IEA; ISO
- Irgm (immunity-related GTPase M): involved in, ISS; ISO
- Mphosph8 (M-phase phosphoprotein 8): involved in, ISS; ISO
- Nmi (N-myc (and STAT) interactor): acts upstream of or within, ISO
- Nploc4 (NPL4 homolog, ubiquitin recognition factor): involved in, ISS; IEA; ISO
- Peli3 (pellino E3 ubiquitin protein ligase family member 3): acts upstream of or within, ISO
- Ufd1 (ubiquitin recognition factor in ER associated degradation 1): involved in, ISS; ISO

Genes annotated directly: involved in, IEA; ISO (9):
Ift54 Ddx56 Rnf125 Atg5 Cul3 Siglec1 Tyrobp Dhx58 Trim27

Genes annotated directly: involved in, ISO (15):
- Rbx1 (ring-box 1)
- Pphln1 (periphilin 1)
- Irf2 (interferon regulatory factor 2)
- Acod1 (aconitate decarboxylase 1)
- Atg12 (autophagy related 12)
- Ctps1 (CTP synthase 1)
- Gbp7 (guanylate binding protein 7)
- Qki (QKI, KH domain containing RNA binding)
- Xaf1 (XIAP associated factor 1)
- Mir21 (microRNA 21)
- Havcr2 (hepatitis A virus cellular receptor 2)
- Tasor2 (transcription activation suppressor family member 2)
- Kat8 (lysine acetyltransferase 8)
- Klhl22 (kelch-like family member 22)
- Ptpn11 (protein tyrosine phosphatase, non-receptor type 11)

Further genes annotated to more specific terms (15):
Cactin, Relb, Pycard, Crebbp, Traip, Rel, Ppm1b, Atg9a, Mir26b, Nlrc3, Sirpa, Nlrx1, Morc3, Ptprs, Yy1

GO term: negative regulation of type I interferon production
Any process that stops, prevents, or reduces the frequency, rate, or extent of type I interferon production. Type I interferons include the interferon-alpha, beta, delta, episilon, zeta, kappa, tau, and omega gene families.
Identifier: GO:0032480
Synonyms: down regulation of type I interferon production; down-regulation of type I interferon production; downregulation of type I interferon production; negative regulation of type I IFN production
Parent terms: is a negative regulation of cytokine production; is a regulation of type I interferon production
Regulates: negatively regulates type I interferon production
Child terms with annotated genes: negative regulation of interferon-alpha production (4); negative regulation of interferon-beta production (17)
